Set: EGFR Signaling
Species: Homo sapiens
Database: Enrichr library Elsevier Pathway Collection
Set type: genes taking part in a curated pathway
Resource: http://www.transgene.ru/disease-pathways/

Genes (52):
AKT1, AREG, BAD, BRAF, CREB1, EGF, EGFR, ELK1, FOS, GRB2, ITPR1, JAK2, JUN, MAP2K1, MAP2K2, MAP2K4, MAP2K7, MAP3K1, MAPK1, MAPK10, MAPK3, MAPK8, MAPK9, MTOR, MYC,
NCK1, PAK1, PDPK1, PLCE1, PLCG1, PTK2, PXN, RAC1, RAF1, RALBP1, RALGDS, RAP2B, RASGRF1, RASGRP3, RHEB, RPS6, RPS6KB1, SHC1, SOS1, SRC, STAT1, STAT3, STAT5A, STAT5B, TGFA,
TIAM1, TSC2
